microRNA set: Sigmar1
Species: Mus musculus
Database: miEAA, miRTarBase mature

microRNAs (1):
- mmu-miR-541-5p
